Orf virus (strain NZ2): curated Gene Ontology annotations
Source: UniProt-GOA
Evidence codes: IPI physical interaction; ISS sequence or structural similarity

identical protein binding (molecular function, GO:0042802)
- Q2F862 (Chemokine binding protein): enables, IPI with UniProtKB:Q2F862 PMID:26095031

protein binding (molecular function, GO:0005515)
- Q2F862: enables, IPI with UniProtKB:P10147 PMID:26095031; enables, IPI with UniProtKB:P13500 PMID:26095031; enables, IPI with UniProtKB:P80098 PMID:26095031

virion membrane (cellular component, GO:0055036)
- P26654 (10 kDa fusion protein): located in, ISS
